patency
Homo sapiens, Harmonizome dataset GeneRIF Biological Term Annotations

Set type: biological term
Association: gene-biological term associations from literature-supported statements describing functions of genes
Measurement: association by literature curation

Genes (9):
F2, MYH11, PPP1R12A, NOS3, CDKN1B, SERPINC1, VEGFA, RHOA, PTGER4
